# muscle cell of abdominal 6 ventral longitudinal muscle 4

Organism: Drosophila melanogaster
Source: FlyBase phenotype annotations (phenotypic class, or the anatomical structure affected)

Any muscle cell (FBbt:00005074) that is part of some abdominal 6 ventral longitudinal muscle 4 (FBbt:00058700).

Genes whose perturbation gives this phenotype (4):
- Tig (Tiggrin): Tig<x> PMID:9521906
- rho (rhomboid): rho<5> PMID:8426233
- Fas3 (Fasciclin 3): Fas3<E25> PMID:9374410; Fas3<Mhc.PC> PMID:9374410
- numb (numb): numb<1> PMID:8426233

Identifier: FBbt:00000895
Synonyms: A6 VL4 cell
Parent terms: is a muscle cell of A1-7 ventral longitudinal muscle 4; is a abdominal 6 ventral longitudinal muscle cell; part of abdominal 6 ventral longitudinal muscle 4
